# endothelial cell apoptotic process (GO:0072577)

Organism: Mus musculus
Source: miEAA, GO Annotations indirect mature

microRNAs (34):
mmu-let-7b-5p, mmu-miR-106a-5p, mmu-miR-106b-5p, mmu-miR-124-3p, mmu-miR-125b-5p, mmu-miR-136-5p, mmu-miR-149-5p, mmu-miR-17-5p, mmu-miR-1958, mmu-miR-1983, mmu-miR-19a-3p, mmu-miR-206-3p, mmu-miR-20a-5p, mmu-miR-20b-5p, mmu-miR-2183, mmu-miR-224-5p, mmu-miR-26a-5p, mmu-miR-296-3p, mmu-miR-298-5p, mmu-miR-29a-3p, mmu-miR-29b-3p, mmu-miR-3065-5p, mmu-miR-30e-5p, mmu-miR-340-5p, mmu-miR-345-3p,
mmu-miR-351-5p, mmu-miR-370-3p, mmu-miR-412-3p, mmu-miR-463-3p, mmu-miR-5101, mmu-miR-5116, mmu-miR-703, mmu-miR-9-5p, mmu-miR-93-5p
